FOXD4L6 (forkhead box D4 like 6)
Homo sapiens, ChEA3 tissue library, prostate

Content: genes co-expressed with the factor in samples of this tissue

Co-expressed genes (300):
SAMD1, ADM5, HMGN1, CTXN1, HDGF, MTA2, UBQLN4, ADAM15, RNASEH1P1, FAM171A2, SF3B4, DVL2, TRIM28, GTF2IP6, KHSRP, REEP4, PRAME, CHMP7, TCF3, ZNF726, TWNK, RP11-51L5.7, PELP1, TEDC2, TMUB1,
FNDC11, HNRNPL, ILF2, MYPOP, CUZD1, CERS2, IGHV2OR16-5, SLC25A6P1, RP11-775B15.3, RP11-218E15.1, BSG, ERAL1, PPAN-P2RY11, RNPEP, SHISA8, SUMO3, PRCC, PCDHB2, POGK, CDH24, ASIP, XRCC6, MLLT10P1, RNASEH1P2, USP21,
EEF1A1P20, H3-3A, APEX1, IGHVIII-38-1, SOWAHD, TMEM121, PYCR2, TRAF7, RAD23A, TACC3, TUBB, TAF6, JPT1, B4GALT3, PTBP1, UMODL1, GNAS, SF3A2, DAXX, MEN1, CBX1, RP11-598D12.4, ZNF668, RBM15B, HNRNPC,
LMNB2, PPIA, NUS1P3, FOXD4L4, RP11-399N22.3, RPS2, RNF208, AC006987.6, RILP, TIGD3, VARS2, DEFB127, THOC6, OR1M1, HMGB3, NCSTN, SMARCD2, SMARCB1, U2AF2, RAC3, TIMELESS, AOC2, PYGO2, DNAAF2, SPINT2,
CCAR2, CFL1, SMARCA5, ZNF730, CCNE1, SET, EIF5A, SLAIN1, VMO1, SLC25A15P4, MGAT4B, DCAF12, CDK2, PARP1, RP11-535M15.2, CABYRP1, DESI2, SNAI1, NDUFS2, CTC-830E23.1, HNRNPA1, SLC25A1, VN1R42P, BAG6, TAL2,
NECAB2, MACROH2A2, SLC4A2, WRNIP1, CSNK1G2, ERH, MEIS3P2, RP6-166C19.14, LSR, SRSF9, TSSK5P, MAPKAPK2, CNTROB, RP11-96J15.2, AC000095.9, ZFP1, SLC25A39, CHTF18, HDAC2, DDX54, HMBS, AC103563.3, NELFCD, GET1, CH507-216K13.1,
CCT3, LHX2, PRPF19, IQGAP3, AC114776.1, SPAG5, CTAG2, TNK1, ADAM11, MCRS1, YTHDF1, SLBP, GTF2E2, AC136616.1, XPO7, DCPS, USP22, HNRNPAB, COASY, DHX9, IGHVII-44-2, RP11-71B7.1, RCC1L, SPEM1, GANAB,
CPSF4, TAGLN2, OR1F1, AKT1S1, PAXX, RP11-548K12.4, DBNDD1, PRR21, MIS18A, PSMB4, IGHV7-40, PITPNM1, CPNE7, SNRPB, MTFR1, POLD1, ARF1, HSD17B1P1, CCT8, SLC39A1, PCDHB8, PAFAH1B3, ANP32E, FTH1P19, TP53I13,
RP11-646J21.7, MTA1, HLA-DRB9, ELAVL1, SNAPC2, MLF2, FRG1JP, PHF23, KIFC1, GTPBP6, CCT5, SYNGR3, AFG2B, ZNF48, PSMD3, BUD13, SRSF2, TROAP, XXBAC-BPG246D15.9, FZD2, RP11-570J4.1, PPP1R14B, SLC52A2, CGB3, PFN1,
RP11-344E13.1, RAB15, HNRNPF, MBOAT7, SUPT16H, NUP205, CYP4F32P, NUDT21, AMHR2, PPP4C, SLC6A10P, KLF16, GMIP, SENP3, DKKL1, CLDN7, RPL19, SF3B3, TMEM147, TUBB4B, E2F1, CBLN2, ABHD8, SACK1H, EIF4A1,
ECH1, PGAM5, NT5DC2, KIRREL2, AC008268.2, UBE2T, ACTL6A, GPR137, ACADS, CBX2, MRPL11, MRPL4, PXMP2, BANF1, CERS1, CDR2L, IPO4, ARF5, VARS1, LSM14B, MOSPD3, H1-10, SPEF1, RP11-570J4.2, NOP2,
UBR7, PAIP1, TMEM132A, SSRP1, ZNF725P, ZNF653, TSSK6, AC255093.1, ADGRG6, DUSP8, AC103563.2, RP11-551L14.7, SRP54, FRG1GP, GIT1, EMC6, MPDU1, HNRNPM, SLC16A13, DNAAF5, ZNF837, NELFA, MEPCE, FASTK, AKT1
